Organism: Homo sapiens
Source: ChEA3 tissue library, lymphatic
Content: genes co-expressed with the factor in samples of this tissue

Co-expressed genes (299):
SAMD13, NRSN1, CLCN3, NDUFS1, SPECC1L, GPR137C, RP11-439M15.1, PIGN, FOCAD, PLLP, POMK, GLRX5, RIMS1, RP11-241F15.3, GRIK1, HECTD1, RPL39P26, PANK3, LRBA, RAF1P1, RLIM, TTC21B, CAND1, SLC35F5, RP11-142C4.5,
RP11-578F21.1, CDC42EP3P1, RP11-386M24.5, EFNA5, ZZZ3, ZNF426, NBAS, CTA-444M12.3, MMP16, RP11-731D1.1, AC003989.3, HMGN1P12, GTF2H2C, CPSF1P1, ZNF124, BARD1, RP11-174F8.1, CLTC, RMND5A, RGS9BP, ZNF616, CTC-461H2.2, EIF4B, CH17-8C20.4, ZNF627,
RP11-713H12.2, RP11-429A20.2, AC006499.1, PPEF2, CDK19, SNX18P2, USP22, SLC39A9, DYNC1H1, LLNLF-18A12.1, RP11-673D15.7, TOR1AIP2, SLC9D1, SLURP1, KLHL11, IBTK, HSBP1P1, CTB-159G17.4, AC124312.1, PCDHGB5, FAM174B, RP11-211A18.1, RPL34P21, GRPEL2, AC005086.3,
USP33, RP11-797J4.1, MFAP3, MTHFD2L, MYO6, UBA6, RP11-598P20.3, ZNF658, TRUB1, PPP3CA, RP11-235P11.1, RPL31P58, RO60, ELOBP4, ISCA1P4, VPS13A, AC003989.4, LIN7C, CYP51A1P3, ZNF678, RP5-1046G13.2, SMAD5, DSEL, ZNF132, IMPG1,
BDP1, POTEC, MYH10, NUP133, AC006499.7, EDEM3, AC006499.6, VSIG10, ZNF805, RP11-1029M24.4, EIF1AD, PIEZO2, DMXL1, SACK1A, ZBTB41, RP3-525L6.2, RPS14P8, DCTN5, CNTNAP3P2, ASAH2B, RAB43P1, DUXAP9, CTNNB1, ZNF268, LRRC58,
ZSWIM1, H3C1, LTN1, BNIP3P8, KLHL23, RANBP2, ZFP30, BIRC6, UBE3A, WDR3, RBM15, CTC-470E21.1, RELL1, ZFYVE16, LLPHP2, COX7A2P1, APELA, MRPL42, SNRPGP12, HERC1, H4C2, RP11-293K19.1, TAS2R50, TTC6, USP46,
FAN1, USP31, GNL3L, NMNAT1, CUL5, GTF2H2, POTEI, RP11-445J14.1, HLCS, NUP155, RP11-428O23.1, RPL39P6, ARHGEF26, TMEM33, RP11-108M11.3, GCNT2, SSTR5, UNGP3, CRISP2, SH3TC2, MIB1, SNX18P12, SOCS6, RP11-179D22.1, RP11-861L17.2,
PCDHGB3, PLCG2, CPSF2, RPL17P17, RPL12P24, GNAT3, RP11-21M7.2, APPBP2, ZNF354B, ANKRD30B, RP11-956A19.1, EXOC4, UTRN, ZYG11B, AC009237.2, AC142525.1, NAALADL2, SLC1A6, MME, BAG4, TMEM132A, KLHL9, PAFAH1B2, PPFIA2, TMOD2,
SLC5A4, ITPRID2, RELN, PDE10A, GRK1, CFAP69, MAOA, NDUFA3P1, PMS2, EXOC5, CLPB, TMED2, RP11-810K23.9, RP11-125F14.2, SPCS1, VPS50, ATE1, SLC33A1, SRGAP2D, RP11-810K23.10, SLC30A9, USP54, SEC23A, STEAP2, CDK4P1,
TBC1D32, ZNF441, PRKD1, PPP1R1AP1, SNRPBP1, WARS2, RP11-139F4.2, SPTBN2, EXD2, ZNF623, MARCKSL1P1, EPHA6, EFL1P2, ABHD17B, RP11-341B24.3, MAGEA2, AC091180.1, MMRN1, TMEFF2, NUDT19P5, CARS1P2, SF3B3, PRDX2P3, HOXB13, CTD-3105H18.16,
NTN3, GTF2A1, TP53TG3F, CPNE3, LUZP2, SMARCAD1, GTF3C1, MCCD1, HTR2C, HACD3, ZNF519P3, H4C13, MRPS30, ATP11B, AC133551.1, GPATCH2, RP11-137L10.5, RP11-608O8.2, VCY, VCY1B, ANK3, GTF2E1, RP11-498E11.2, PMCHL2, KBTBD7,
RNF225, B3GALNT2, ZNF460, ATP6V1A, SLC30A4, USP13, BRWD1, ZNF468, FKTN, MAGEA3, GRB10, PCDH11Y, LDHAL6EP, RP11-477L16.2, RP11-1J11.1, AVL9, ATP5PDP3, BCAP31P1, ARHGEF12, HDLBP, TBL1XR1, RP11-43P8.2, GCOM1, EEF2

Transcription factor: ZNF772 (zinc finger protein 772)
